Organism: Homo sapiens
Source: Enrichr library DepMap CRISPR GeneDependency CellLines 2023
Set type: genes whose CRISPR knockout reduces the fitness of a cancer cell line
Resource: https://depmap.org/

Genes (542):
AARS2, ABHD17A, ACAD9, ACSL4, ADAT2, ADAT3, ADNP, AGAP9, AHCYL1, AIFM1, ALK, AMY2A, ANKRD65, APC, ARHGAP11A, ARHGEF2, ARID2, ATAD5, ATP23, ATP2C1, ATP5ME, ATP5MG, ATP5MGL, ATP5MJ, ATP5MK,
ATP5PF, ATP5PO, ATRX, ATXN10, ATXN7L3, AURKAIP1, B3GAT3, BARD1, BAZ1B, BBLN, BCS1L, BLM, BOLA3, BRCA1, BRD7, BTAF1, C18ORF21, C1QBP, C9orf78, CAMLG, CAND1, CARS2, CCDC12, CCDC51, CCNF,
CDIN1, CDK6, CDS2, CENPX, CEP152, CEP350, CEP43, CEP55, CEP85, CEPT1, CHD8, CHTF18, CHTF8, CIT, CLPB, CLUH, CMC1, CNOT9, COA3, COA5, COA7, COASY, COG4, COG5, COG7,
COPS9, COQ2, COQ3, COQ5, COQ6, COQ7, COX10, COX5B, COX6B1, COX6C, COX8A, COXFA4, CPAMD8, CPOX, CRAMP1, CSH2, CTC1, CUL2, CWC25, CYC1, CYRIA, DAZAP1, DCPS, DDI2, DDX28,
DHX30, DIDO1, DLST, DNAJB11, DNAJC19, DNLZ, DOLK, DPH6, DPM3, DPY30, DROSHA, DUXA, EARS2, EED, EEFSEC, EGLN1, EHMT2, EIF3K, EIF5AL1, EIF5B, EIPR1, ELOF1, EMC1, EMC4, ENDOG,
EP300, EPC1, EPOP, ERAL1, ERC1, EXOC2, EXOC8, FAAP24, FAF2, FAM168A, FAM50A, FANCM, FARS2, FASTKD5, FDFT1, FDX1, FERMT2, FOXRED1, FPGS, FURIN, FUS, FZR1, GADD45GIP1, GANAB, GART,
GATA2, GATA3, GATB, GATC, GCSH, GET1, GFM1, GFM2, GLRX3, GLRX5, GNA13, GOLT1B, GON4L, GPR107, GRSF1, GTPBP10, GTPBP8, H2AC25, H2AC7, H2AC8, H2BC26, HAPLN2, HAPSTR1, HARS2, HCCS,
HEATR3, HEXIM1, HIC2, HIGD2A, HNRNPA1L2, HSD17B10, HSD17B12, HSF1, HSPA14, HUS1, IBA57, IDH3A, IER3IP1, IGF1R, IGF2BP1, IMMT, INSM2, IRS2, ISCA1, ISL1, ISYNA1, JAZF1, JTB, KAT2A, KCNJ9,
KDM1A, KDM5C, KHDC4, KIF14, KIF22, KIFBP, KLF5, KRT33A, KRTAP4-3, KRTAP9-6, LAGE3, LAMTOR1, LAMTOR4, LARS2, LDB1, LENG1, LENG8, LGALS9B, LIG1, LRRC37A2, LSM12, LTB4R, LUC7L2, LYRM2, MAB21L1,
MAEA, MAPKAPK5, MARCHF5, MARCHF6, MBD3, MBTD1, MBTPS2, MCAT, MCMBP, MDM2, MEAF6, MED10, MED19, MED24, MEIS2, METTL1, METTL17, MGA, MICOS10, MICOS13, MIMS1, MIPEP, MIX23, MMGT1, MMP23B,
MON2, MPV17L2, MRE11, MRM2, MRM3, MRPL12, MRPL13, MRPL14, MRPL15, MRPL16, MRPL17, MRPL18, MRPL19, MRPL2, MRPL20, MRPL22, MRPL23, MRPL24, MRPL28, MRPL3, MRPL30, MRPL40, MRPL42, MRPL44, MRPL47,
MRPL48, MRPL50, MRPL51, MRPL54, MRPL58, MRPL9, MRPS15, MRPS17, MRPS18B, MRPS2, MRPS25, MRPS26, MRPS27, MRPS28, MRPS30, MRPS31, MRPS33, MRPS35, MRPS6, MRPS7, MRPS9, MSL1, MTERF3, MTERF4, MTG1,
MTIF2, MTRF1L, MTRFR, MYBL2, MYCN, MYT1, NAA30, NAA35, NARS2, NDUFA1, NDUFA10, NDUFA13, NDUFA2, NDUFA6, NDUFA8, NDUFA9, NDUFAF3, NDUFAF4, NDUFAF5, NDUFAF6, NDUFB11, NDUFB4, NDUFB6, NDUFB8, NDUFC1,
NDUFS1, NDUFS2, NDUFS3, NDUFS7, NDUFV1, NDUFV2, NFE2L1, NFYA, NGLY1, NGRN, NIPBL, NOA1, NR2C2AP, NSMCE1, NSMCE2, NSUN4, NXT1, OR2T2, OR4C46, OR7G2, ORC3, PALB2, PARL, PAXIP1, PBX1,
PBX2, PCGF1, PCM1, PDCD6IP, PDE12, PGLS, PGM3, PHOX2A, PIK3CA, PIM1, PIM3, PITRM1, PNISR, PNKP, PNPLA8, POLE3, POLE4, POLG, POLG2, POLR1G, POT1, PPA2, PPIH, PPM1G, PRCC,
PRDM10, PRKCSH, PRORP, PRPF39, PSMF1, PSMG1, PSTK, PTCD1, PTK2, PTMS, PTP4A2, QRSL1, RAB10, RAB7A, RABIF, RANBP9, RARS2, RASA4, RBM10, RBM33, RBSN, RCC1L, RCOR2, REV3L, REXO2,
RGP1, RMI2, RMND1, RMND5A, RNASEH2A, RNASEH2C, RNF168, RPIA, RPL41, RPRD1B, RPUSD3, RPUSD4, RRAGA, RSRC2, RTN4IP1, RTRAF, RTTN, SCYL1, SDHA, SDHAF1, SDHAF2, SDHB, SEPHS2, SEPSECS, SETD2,
SFTA2, SLC25A10, SLC25A26, SLC25A38, SLC25A41, SLC25A46, SLC2A1, SLC30A9, SLC31A1, SLC35B2, SLF1, SLF2, SLIRP, SMARCA4, SMG8, SMS, SNRNP48, SNRPA, SOS1, SOX11, SPAG5, SPECC1L, SRD5A3, SREK1, SSBP1,
SSBP3, SSH2, STN1, STOML2, SUCLA2, SUCLG1, SUPT20H, SUZ12, SYNCRIP, TADA1, TADA2A, TADA2B, TADA3, TAF13, TAF5L, TAF6L, TDP2, TEDC1, TEDC2, TEFM, TEN1, TEPSIN, TFAP2B, TFB1M, THRAP3,
TIMM8A, TIMMDC1, TKT, TMEM167A, TMEM242, TOMM70, TOX4, TPRKB, TRIR, TRMT10C, TRMT6, TRMT61A, TRNAU1AP, TRUB2, TSEN34, TSFM, TSPYL5, TUBD1, TUBE1, TUFM, TWNK, TXNRD1, UBA6, UBAP2L, UBE2H,
UBE2J2, UBE2Q1, UBE3D, UBR5, UFC1, UNC45A, UNC50, UQCC3, UQCRB, UQCRQ, USE1, USP1, USP17L10, UTP14A, VCPIP1, VEZT, VMA21, VPS16, VPS29, VPS45, VPS52, VPS53, VPS54, WAPL, WARS2,
WDR26, WDR48, XPNPEP3, YEATS2, YIPF5, YME1L1, ZC3H13, ZFAT, ZFP36L2, ZFR, ZMYM2, ZMYND8, ZNF143, ZNF511, ZNHIT1, ZRANB2, ZW10

Set: KELLY
